Set: Dermatophytosis
Species: Homo sapiens
Database: Harmonizome dataset DISEASES Text-mining Gene-Disease Association Evidence Scores 2025
Description: A cutaneous mycosis that results_in fungal infection located_in scalp, located_in glabrous skin, or located_in nail, has_material_basis_in Ascomycota fungi that belong to a group called dermatophytes, which have the ability to utilize keratin as a nutrient source. (Human Disease Ontology, DOID_8913)
Set type: disease
Association: gene-disease associations from automated text-mining of biomedical literature
Measurement: association by text-mining

Genes (186):
SQLE, CARD9, CYP51A1, CLEC6A, CLEC7A, CLEC4E, CD4, IL17A, DEFB4A, IL22, POLR2B, SLC7A1, TNF, IFNG, TEF, CLEC4D, IL1B, IL17F, IL6, BCL10, TRIR, FLG, CAMP, IL12RB1, STAT1,
IL17RA, RNASE7, S100A7, FLG2, SYK, SUB1, AIRE, MALT1, CXCL8, CRP, TLR2, CD8A, IL17RC, DOCK8, IL10, STAT3, IL1A, IL4, RPL10, DEFB103A, CARD14, SPINK5, IL31, TLR4, TINAG,
ALB, DEFB4B, IL2, ABCB4, TRIM62, DSG3, SERPINB7, IL13, CSF2, INS, DHODH, IFNA1, NUP210L, PTCH1, CARD11, LTF, TRIM4, DCD, IVL, PIGW, KRT9, PPIG, CXCL1, GPT, DEFB1,
CD209, CD1C, TYK2, CD207, KRT1, IL36RN, ZNF347, ATP12A, ATP4A, CD1B, IL5, CD1E, RASGRF1, CALM3, CD1A, TGFB1, LCE4A, TRAF3IP2, CYP2D6, ADGRL1, TP53, NF2, CARMIL2, KRT7, CALML4,
CALML6, CALML3, DSG1, CALML5, CYP3A4, ZNF341, CD1D, HSP90AA1, DCLK3, CSF3, NLRP3, SLC25A29, MYD88, IFNA16, IFNA7, IFNA14, IFNA21, IFNA10, IFNA8, IFNA6, IFNA5, IFNA13, AKT1, IFNA4, CYP2C9,
IFNA17, CDR2, CARD10, SLA2, JUN, TECR, KLK5, TNFRSF8, HSP90AB1, AP1S3, TAC1, ADGRL2, RFXANK, MSMO1, GSTM4, TRAF7, CYP2C19, ZNF174, KLK7, ACHE, IFNA2, TLR6, ELN, FAP, CLEC1A,
TSLP, IL23A, PPA2, KCNH6, CXCL2, DST, PCSK6, HTN3, RHBDF2, PTGS2, GATA2, BCHE, NFKB1, PRPF40A, CASP3, GPX6, GPX5, GPX8, KATNAL2, GPX7, TLR1, JAK1, IL36R, TMPRSS5, FCER1G,
ICAM1, MPO, CXCL10, TCHH, GPX2, NCF4, GPX3, MRGPRX1, CCL20, COL17A1, CD7
